LCHAD deficiency
Homo sapiens, Enrichr library Rare Diseases AutoRIF Gene Lists

Set type: genes associated with a disease
Resource: https://amp.pharm.mssm.edu/geneshot/

Genes (26):
CA2 C5 VIM MTHFD1 PTGS2 COG6 HADH PTEN HADHB ITCH FAS FH ERG APOC3 C6 C9 HADHA C7 POLE RPE LCT TG ACADVL CD34 PGD
CPM
